Organism: Homo sapiens
Source: ChEA3 tissue library, innate immunity
Content: genes co-expressed with the factor in samples of this tissue

Co-expressed genes (300):
MAMLD1, TNIP3, HIVEP2, B4GALT5, STAT4, PELI1, NOCT, OASL, PFKFB3, SLAMF7, ELK1, SNN, GPR132, RAPGEF2, ATXN7L1, PTPN1, TRAF1, IL7, CYRIA, CASP5, RELA, TP53INP2, DLL1, TRIP10, HDX,
RBM17, TMEM63B, MEFV, FSD1L, SOCS3, PANX1, ELOVL7, ARL5B, RNF19B, ADORA2A, TNFAIP3, USP42, AC112198.1, SOD2, IL10, SLCO3A1, RBM7, ABTB2, ADA, GTPBP1, TNIP1, NFKB2, PRDM8, UBE2E1, MB21D2,
NAMPT, ANKLE2, TRAF3IP2, RIPK1, DNAJB6, KRT8P31, RAB12, IL15RA, SSTR2, BCL3, SGPP2, DYRK3, LRRC32, LPCAT1, EHD1, TNFAIP8, DHX58, ACOD1, TNFSF9, GS1-114I9.3, CCDC117, ICAM1, ZNRF2, TJP2, PML,
DCP1A, IFIT1P1, PLAGL2, CCNJ, RBBP8, WTAP, CYP7B1, IL27, PTX3, RPS6KC1, N4BP2L1, FOXO3, SLAMF1, RND1, RPSAP50, CCL4, NIPAL4, KBTBD2, SOCS1, RP11-528A10.1, CDC42EP4, SMIM3, TICAM1, BIRC2, OXTR,
MICALL1, TENT4A, ARFGAP3, TNFAIP2, CR1L, HS3ST3B1, IL1RN, ADM, TDRD7, DNAAF1, ITPKC, ACVR1B, RP11-726G1.1, CD274, TNFAIP1, LSS, NECTIN2, PTGIR, TRGC1, ZC3HAV1, SAMD4A, RIN2, SAV1, DENND5A, NFKB1,
GCH1, WBP4, ZC3H12A, GAPDHP14, OSR2, EZH2, FAM186B, CA13, ARID5A, SPATA13, CYP21A2, RBMXL1, HERC6, EXT1, HERC5, SLC25A28, PTGES3P1, RIGI, IL15, RHCG, IFIH1, NEURL3, PPP1R15B, PDGFRL, MAP3K8,
MPZL1, GRAMD1A, CLCF1, RYBP, SLC7A5, FXYD6, LILRB2, FJX1, PLSCR1, RIPOR3, ACOX3, IFI44, AC010980.2, IRAK2, MASTL, GRAMD2B, ARMCX1, HELZ2, PALS1, PNRC1, TMEM185B, PGM5, CMPK2, GFPT2, BTG3,
TRIM25, SPSB1, GCKR, RTP4, RP11-12A2.1, MET, AIDA, LITAF, SBNO2, SERPINB9, RBKS, NOD1, LCP2, ZBTB42, NAB1, UBTD2, GRB10, C1orf21, CDC42EP2, TMEM217, HCG4P11, CH17-472G23.4, ZNF277, THAP2, ZNRF1,
MX2, NCS1, BCL2A1, ATP10A, SHFL, CFHR3, DUSP2, SSUH2, IL1R1, ZNFX1, GBP2, TBC1D22B, PHF11, PRPF3, RDH14, DRAM1, SLC41A2, ZNF189, GPBP1, TP53BP2, BATF2, CDKN2B, TLE4, PPP4R2, KCNA3,
CGAS, GCNT4, GJB2, SLC9A8, PPP2R2A, TRIM5, AC013444.1, CCSER2, PITPNB, RP11-465B22.3, PIM3, RNF122, CD40, KLF9, ADPRS, WI2-1896O14.1, MMAA, TLK2, LRRC3, IFIT5, RHOU, PALM2AKAP2, STAT5A, STRIP2, CCL4L2,
CFAP99, MGAM, BMP6, ABI1, ISG20, FZD6, IFIT3, RAB21, CPNE8, TRIM36, C11orf96, BANP, AMMECR1L, MMP19, EIF1B, NKX3-1, PRLR, OPTN, STAT3, GBP1P1, PTGS2, XBP1, APOL2, IL2RA, CCL5,
LRP12, RP1-47A17.1, STK26, RABGEF1, FAM177A1, DENND4A, CCRL2, NDST2, FFAR3, SLCO4A1, ZBTB5, BLACE, KMO, HES4, ELL, EFNA1, HAS1, WNT1, MSANTD3, PDE4B, BAALC, NBN, AC009950.1, INSIG1, GMEB2

Transcription factor: ZHX2 (zinc fingers and homeoboxes 2)
